# MINODRONIC ACID

Organism: Homo sapiens
Source: Probes & Drugs

Targets (4):
- GGPS1 (geranylgeranyl diphosphate synthase 1): inhibitor; biochemical pActivity 5.08
- FDPS (farnesyl diphosphate synthase): inhibitor; biochemical pActivity 8.52; drug target
- ISPA: biochemical pActivity 5.96
- BTS1: biochemical pActivity 6.68
